Rubella virus protease p150
Homo sapiens, Enrichr library Virus-Host PPI P-HIPSTer 2020

Set type: human proteins that interact, or are predicted to interact, with a virus or viral protein
Resource: http://phipster.org/

Genes (26):
- GSK3B (glycogen synthase kinase 3 beta)
- GRB2 (growth factor receptor bound protein 2)
- PARP14 (poly(ADP-ribose) polymerase family member 14)
- SRC (SRC proto-oncogene, non-receptor tyrosine kinase)
- MACROH2A2 (macroH2A.2 histone)
- YWHAE (tyrosine 3-monooxygenase/tryptophan 5-monooxygenase activation protein epsilon)
- TRIB3 (tribbles pseudokinase 3)
- MACROH2A1 (macroH2A.1 histone)
- YWHAB (tyrosine 3-monooxygenase/tryptophan 5-monooxygenase activation protein beta)
- YWHAG (tyrosine 3-monooxygenase/tryptophan 5-monooxygenase activation protein gamma)
- YWHAZ (tyrosine 3-monooxygenase/tryptophan 5-monooxygenase activation protein zeta)
- YWHAQ (tyrosine 3-monooxygenase/tryptophan 5-monooxygenase activation protein theta)
- RB1 (RB transcriptional corepressor 1)
- STAT1 (signal transducer and activator of transcription 1)
- YWHAH (tyrosine 3-monooxygenase/tryptophan 5-monooxygenase activation protein eta)
- SFN (stratifin)
- CSNK2A1 (casein kinase 2 alpha 1)
- ATM (ATM serine/threonine kinase)
- RBL1 (RB transcriptional corepressor like 1)
- MACROD2 (mono-ADP ribosylhydrolase 2)
- VCP (valosin containing protein)
- MACROD1 (mono-ADP ribosylhydrolase 1)
- BAG3 (BAG cochaperone 3)
- STAT3 (signal transducer and activator of transcription 3)
- BRCA1 (BRCA1 DNA repair associated)
- CDK2 (cyclin dependent kinase 2)
